# pathway-restricted SMAD protein phosphorylation (GO:0060389)

Organism: Rattus norvegicus
Source: miEAA, GO Annotations indirect mature

microRNAs (9):
rno-miR-130a-3p, rno-miR-200a-3p, rno-miR-21-5p, rno-miR-290, rno-miR-30a-5p, rno-miR-30b-5p, rno-miR-30c-5p, rno-miR-30e-5p, rno-miR-382-5p
